Organism: Rattus norvegicus
Source: Gene Ontology annotations
Aspect: biological process
Evidence codes: IDA direct assay; ISO sequence orthology

Genes annotated directly (3):
- Rxra (retinoid X receptor alpha): involved in, ISO
- Thrb: involved in, ISO
- Thra: involved in, IDA PMID:2537467; ISO

GO term: positive regulation of thyroid hormone receptor signaling pathway
Any process that increases the frequency, rate or extent of thyroid hormone mediated signaling pathway.
Identifier: GO:0002157
Synonyms: positive regulation of thyroid hormone mediated signaling pathway; positive regulation of thyroid hormone mediated signalling pathway
Parent terms: is a regulation of thyroid hormone receptor signaling pathway; is a positive regulation of intracellular signal transduction
Regulates: positively regulates thyroid hormone receptor signaling pathway
